microRNA set: LINC00256A
Species: Homo sapiens
Database: miEAA, NPInter mature

microRNAs (1):
hsa-miR-106a-3p
